Set: PMC7994202-41388 2021 1708 MOESM4 ESM.xlsx-Suppl Table 1A-Genes Up Regulated In miR-200b C Low
Species: Homo sapiens
Database: Enrichr library Rummagene signatures
Study: PMC7994202
Set type: gene sets mined from supplementary tables of open-access papers
Resource: https://rummagene.com/

Labelled up (43):
ABTB2, ACTA2, ADAM32, ADRA2C, ALOXE3, ANKAR, APOE, ARID4A, ARID4B, ARL14, ARRDC3, AURKC, AVIL, BHLHE41, CASS4, CCDC13, CCDC30, CCDC62, CDC14A, CDKN2A, CDKN2AIP, CDKN2B, CFAP210, CFAP43, CHRM4,
CLEC4A, CLK1, CLK4, CNEP1R1, COQ10B, CPEB2, CRY1, CSRNP1, CYLD, DDR2, DLX2, DNAH10, DNAJB2, DNAJC27, DRC1, DUSP8, DZANK1, FLACC1
